Myoclonic Encephalopathy
Homo sapiens, DisGeNET, all sources

UMLS: C0438414
Class: Disease or Syndrome

Score 0.3 or more (8):
PMP22, POMC, SCN1A, SCN9A, STXBP1, RAPGEF2, TNRC6A, SAMD12

Score below 0.1, mostly text-mined (3):
- CHD2 (chromodomain helicase DNA binding protein 2)
- CDKL5 (cyclin dependent kinase like 5)
- SLC25A22 (solute carrier family 25 member 22)
